Organism: Schizosaccharomyces pombe
Source: Gene Ontology annotations
Aspect: biological process
Evidence codes: IGI genetic interaction; IMP mutant phenotype; ISS sequence or structural similarity

Genes annotated directly (9):
- dam1 (DASH complex subunit Dam1): involved in, IMP PMID:33529549
- moa1 (meikin): involved in, IMP PMID:38448160
- plo1 (Polo kinase Plo1): involved in, IMP PMID:38448160
- psm3 (cohesin subunit Psm3): involved in, IMP PMID:38448160
- rec11 (meiotic cohesin complex STAG protein Rec11): involved in, IMP PMID:21920317
- rec12 (DNA topoisomerase type II (DSB-forming) Rec12/Spo11): involved in, IMP PMID:21920317; IMP PMID:33529549
- rec7 (meiotic recombination protein Rec7): involved in, IMP PMID:21920317
- rec8 (meiotic cohesin complex kleisin subunit Rec8): involved in, IGI with psm3 PMID:38448160
- sos7 (protein sos7): involved in, ISS

GO term: homologous chromosome orientation in meiotic metaphase I
The cell cycle process in which the sister centromeres and kinetochores of one chromosome are fused and orientated so the chromosomes attach to microtubules that emanate from the same spindle pole. This process ensures that homologous l chromosomes are segregated at anaphase of meiosis I.
Identifier: GO:0031619
Parent terms: is a chromosome localization; part of meiotic metaphase I homologous chromosome alignment
